Organism: Sus scrofa
Source: Gene Ontology annotations
Aspect: biological process
Evidence codes: IEA electronic annotation

Genes annotated directly (2):
- SFRP1 (secreted frizzled related protein 1): involved in, IEA
- THBS1 (thrombospondin 1): involved in, IEA

Further genes annotated to more specific terms (1):
- ATF3 (activating transcription factor 3)

GO term: positive regulation of extrinsic apoptotic signaling pathway via death domain receptors
Any process that activates or increases the frequency, rate or extent of extrinsic apoptotic signaling pathway via death domain receptors.
Identifier: GO:1902043
Synonyms: up regulation of extrinsic apoptotic signaling pathway via death domain receptors; up-regulation of extrinsic apoptotic signaling pathway via death domain receptors; upregulation of extrinsic apoptotic signaling pathway via death domain receptors
Parent terms: is a regulation of extrinsic apoptotic signaling pathway via death domain receptors; is a positive regulation of extrinsic apoptotic signaling pathway
Regulates: positively regulates extrinsic apoptotic signaling pathway via death domain receptors
Child terms with annotated genes: positive regulation of TRAIL-activated apoptotic signaling pathway (1)
